Organism: Mus musculus
Source: Alliance of Genome Resources curated wild-type expression
Aspect: anatomical structure

Genes expressed here (213):
- Abcg2: (TS13, RNA in situ) PMID:14697368
- Ackr2: (TS22, RNA in situ) PMID:31141500
- Acta2: (TS24, immunohistochemistry) PMID:12748302
- Acvr2b: (TS13, RNA in situ) PMID:7748787
- Adgrg6: (TS16, knock-in reporter) PMID:21124978; (TS18, knock-in reporter) PMID:21124978
- Adm: (TS13, RNA in situ) PMID:9724050; (TS13, RNA in situ) PMID:9808778; 5 more
- Ahnak: (TS13, immunohistochemistry) PMID:14516657
- Akt1 (Akt serine/threonine kinase 1): (TS22, immunohistochemistry) PMID:12783884; (TS19, immunohistochemistry) PMID:20858757
- Aldh1a3: (TS22, RNA in situ) PMID:28864008
- Alg3: (TS15, RNA in situ) PMID:42093611; (TS17, RNA in situ) PMID:42093611; 1 more
- Aplf: (TS11, immunohistochemistry) PMID:33277378
- Apoe (apolipoprotein E): (TS11, immunohistochemistry) PMID:1423604; (TS09, immunohistochemistry) PMID:1423604
- Arid3a: (TS17, immunohistochemistry) PMID:27965054; (TS15, immunohistochemistry) PMID:27965054
- Arpc1a: (TS15, RNA in situ) PMID:42093611; (TS17, RNA in situ) PMID:42093611; 1 more
- Ascl2: (TS22, RT-PCR) PMID:19228596; (TS15, RNA in situ) PMID:20837524; 2 more
- Atf2: (TS26, immunohistochemistry) PMID:10364225
- Atp1b1: (TS13, RNA in situ) PMID:42093611; (TS17, RNA in situ) PMID:42093611; 1 more
- Atrx: (TS10, RNA in situ) PMID:23362347; (TS10, immunohistochemistry) PMID:23362347
- Bap1: (TS15, immunohistochemistry) PMID:34170818
- Bltp2: (TS17, RNA in situ) PMID:42093611
- Bmp7: (TS12, RNA in situ) PMID:9168996
- Bmpr2: (TS11, RNA in situ) PMID:9303341; (TS13, RNA in situ) PMID:9303341
- Casp3: (TS13, immunohistochemistry) PMID:37509073
- Ccn1: (TS13, RNA in situ) PMID:1419914; (TS19, RNA in situ) PMID:1419914
- Cd2ap (CD2-associated protein): (TS18, immunohistochemistry) PMID:18177421
- Cdh5 (cadherin 5): (TS11, RNA in situ) PMID:8555485
- Cdkn1c: (TS11, immunohistochemistry) PMID:11062258; (TS22, immunohistochemistry) PMID:19228596; 2 more
- Cdx2: (TS22, RT-PCR) PMID:19228596; (TS21, immunohistochemistry) PMID:20837524
- Ceacam1: (TS23, immunohistochemistry) PMID:8896983; (TS17, immunohistochemistry) PMID:8896983; 1 more
- Chp1: (TS17, RNA in situ) PMID:42093611; (TS17, RNA in situ); 4 more
- Cmklr2: (TS13, RT-PCR) PMID:24589776
- Crim1: (TS25, knock-in reporter) PMID:17106887; (TS23, knock-in reporter) PMID:22225908; 1 more
- Csf1r: (TS11, RNA in situ) PMID:10438963; (TS19, RNA in situ) PMID:10438963
- Csf2ra: (TS22, RT-PCR) PMID:19228596
- Ctbp2: (TS17, knock-in reporter) PMID:12101226
- Ctsq: (TS22, RNA in situ) PMID:18448564; (TS26, RNA in situ) PMID:29108636; 1 more
- Cul7: (TS22, RT-PCR) PMID:19228596
- Cybb: (TS11, immunohistochemistry) PMID:22075471
- Dcn: (TS22, RT-PCR) PMID:19228596
- Dll1: (TS20, RNA in situ) PMID:23665443; (TS11, RNA in situ) PMID:23665443
- Dll3: (TS11, RNA in situ) PMID:23665443
- Dll4 (delta like canonical Notch ligand 4): (TS13, RNA in situ) PMID:23665443
- Dnajb6: (TS13, RNA in situ) PMID:10021343; (TS19, knock-in reporter) PMID:10021343; 2 more
- Dnmt3a: (TS11, immunohistochemistry) PMID:18544626; (TS09, immunohistochemistry) PMID:18544626; 1 more
- Dsp: (TS13, immunohistochemistry) PMID:17409114
- Dusp9 (dual specificity phosphatase 9): (TS17, immunohistochemistry) PMID:16135819
- Eef1b2: (TS13, RT-PCR) PMID:24589776
- Eomes: (TS23, immunohistochemistry) PMID:26764350
- Epha2: (TS13, immunohistochemistry) PMID:8183555
- Epo: (TS13, immunohistochemistry); (TS11, immunohistochemistry); 2 more
- Epor: (TS11, immunohistochemistry); (TS08, immunohistochemistry); 3 more
- Exoc3l4: (TS15, RNA in situ) PMID:42093611; (TS13, RNA in situ) PMID:42093611; 1 more
- Ezh2: (TS13, RNA in situ) PMID:8861097; (TS15, RNA in situ) PMID:8861097
- Fasl: (TS25, immunohistochemistry) PMID:9126971; (TS21, immunohistochemistry) PMID:9126971; 4 more
- Fgf2: (TS13, immunohistochemistry) PMID:1372572
- Flt4: (TS13, RNA in situ) PMID:9012504
- Fn1: (TS15, immunohistochemistry) PMID:8937746; (TS10, immunohistochemistry) PMID:376373
- Fosl1: (TS15, knock-in reporter) PMID:11044407
- Gapdh: (TS13, immunohistochemistry) PMID:28864008; (TS20, immunohistochemistry) PMID:28864008; 1 more
- Gata2: (TS20, RNA in situ) PMID:7720565
- Gata3: (TS20, RNA in situ) PMID:7720565
- Gcm1: (TS15, RNA in situ) PMID:17174946
- Gcn1: (TS17, RNA in situ) PMID:42093611; (TS15, RNA in situ) PMID:42093611; 1 more
- Ggnbp2: (TS17, immunohistochemistry) PMID:26764350; (TS23, immunohistochemistry) PMID:26764350
- Gjb3: (TS22, RT-PCR) PMID:19228596
- Gmeb2: (TS13, RNA in situ) PMID:42093611; (TS17, RNA in situ) PMID:42093611; 1 more
- Got2: (TS13, RNA in situ) PMID:42093611; (TS15, RNA in situ) PMID:42093611
- Gtf2ird1: (TS13, immunohistochemistry) PMID:28746876
- Gzmc (granzyme C): (TS22, RT-PCR) PMID:19228596
- Gzme: (TS22, RT-PCR) PMID:19228596
- Gzmf: (TS22, RT-PCR) PMID:19228596
- H19: (TS07, RNA in situ) PMID:1811930; (TS09, RNA in situ) PMID:1811930; 2 more
- Hand1: (TS19, immunohistochemistry) PMID:27965054; (TS13, RNA in situ) PMID:23665443; 11 more
- Hdac1: (TS11, immunohistochemistry) PMID:12032080
- Hgf: (TS17, RNA in situ) PMID:33455972; (TS20, RNA in situ) PMID:33455972; 1 more
- Hic1: (TS22, knock-in reporter) PMID:21309068; (TS21, knock-in reporter) PMID:21309068; 1 more
- Hmox1: (TS17, immunohistochemistry) PMID:15081633
- Hnrnpl: (TS09, immunohistochemistry) PMID:37148985
- Hopx: (TS11, RNA in situ) PMID:12297046
- Hoxc9: (TS22, RNA in situ) PMID:10903530; (TS26, RNA in situ) PMID:10903530; 1 more
- Hsd17b7: (TS15, immunohistochemistry) PMID:18669642
- Hsd3b6: (TS15, RT-PCR) PMID:9075693
- Huwe1: (TS10, RNA in situ) PMID:23362347; (TS12, RNA in situ) PMID:23362347; 1 more
- Igf2: (TS22, RT-PCR) PMID:19228596; (TS14, RNA in situ) PMID:8068549
- Inhba: (TS13, immunohistochemistry) PMID:17071781; (TS20, immunohistochemistry) PMID:17071781
- Itga4 (integrin alpha 4): (TS11, immunohistochemistry) PMID:9916011; (TS19, immunohistochemistry) PMID:9916011
- Itgav: (TS19, immunohistochemistry) PMID:9916011; (TS11, immunohistochemistry) PMID:9916011; 1 more
- Itgb1: (TS23, immunohistochemistry) PMID:9916011; (TS19, immunohistochemistry) PMID:9916011; 1 more
- Itgb3: (TS11, immunohistochemistry) PMID:9916011; (TS19, immunohistochemistry) PMID:9916011
- Jag2: (TS17, RNA in situ) PMID:23665443; (TS20, RNA in situ) PMID:23665443
- Kctd5: (TS13, RNA in situ) PMID:42093611
- Kdr: (TS13, RNA in situ) PMID:7647376
- Kif4: (TS10, RNA in situ) PMID:23362347
- Klf6: (TS13, RNA in situ) PMID:10570007; (TS17, RNA in situ) PMID:10570007; 1 more
- Krt18: (TS13, immunohistochemistry) PMID:17409114
- Krt19: (TS11, immunohistochemistry) PMID:11062258; (TS09, immunohistochemistry) PMID:11062258
- Krt7: (TS22, immunohistochemistry) PMID:31141500
- Krt8: (TS11, immunohistochemistry) PMID:11062258; (TS09, immunohistochemistry) PMID:11062258; 2 more
- Lama1: (TS19, RNA in situ) PMID:8286607; (TS15, RNA in situ) PMID:8286607; 1 more
- Lamb1 (laminin B1): (TS19, RNA in situ) PMID:8286607; (TS17, RNA in situ) PMID:8286607; 2 more
- Lifr: (TS22, RT-PCR) PMID:19228596
- Limk1: (TS15, RNA in situ) PMID:8541208
- Lmna: (TS17, immunohistochemistry) PMID:2680424; (TS15, immunohistochemistry) PMID:2680424
- Lrp1: (TS09, immunohistochemistry) PMID:1423604; (TS11, immunohistochemistry) PMID:1423604
- Mapk1: (TS17, immunohistochemistry) PMID:16135819
- Mapk14: (TS17, immunohistochemistry) PMID:16135819
- Mdfi: (TS22, RT-PCR) PMID:19228596
- Mecp2: (TS12, RNA in situ) PMID:23362347
- Met (met proto-oncogene, receptor tyrosine kinase): (TS17, RNA in situ) PMID:33455972; (TS08, RNA in situ) PMID:33455972; 1 more
- Mirc5: (TS20, knock-in reporter) PMID:28935707; (TS11, knock-in reporter) PMID:28935707; 3 more
- Mmaa: (TS17, RNA in situ) PMID:23022071
- Mmab: (TS17, RNA in situ) PMID:23022071
- Mmp11: (TS17, RNA in situ) PMID:10090151
- Mmp1a: (TS15, RNA in situ) PMID:11113146; (TS17, RNA in situ) PMID:11113146; 1 more
- Mmp1b: (TS13, RNA in situ) PMID:11113146; (TS17, RNA in situ) PMID:11113146; 1 more
- Mmp9: (TS12, RNA in situ) PMID:7493406; (TS11, RNA in situ) PMID:7626795; 7 more
- Mmut: (TS17, RNA in situ) PMID:23022071
- Mt1: (TS19, RNA in situ) PMID:2612380
- Mtor: (TS19, immunohistochemistry) PMID:20858757
- Ncf1: (TS11, immunohistochemistry) PMID:22075471
- Ncoa6: (TS22, RT-PCR) PMID:19228596
- Ndrg2: (TS20, immunohistochemistry) PMID:16520977
- Nfkb2: (TS12, RNA in situ) PMID:10402669; (TS15, immunohistochemistry) PMID:10402669; 3 more
- Nid1: (TS19, RNA in situ) PMID:8286607; (TS11, RNA in situ) PMID:8286607; 3 more
- Noa1: (TS15, RNA in situ) PMID:21118999
- Nos2 (nitric oxide synthase 2, inducible): (TS15, RNA in situ) PMID:10333363
- Notch2: (TS17, RNA in situ) PMID:23665443; (TS20, RNA in situ) PMID:23665443; 3 more
- Nsdhl (NAD(P) dependent steroid dehydrogenase-like): (TS09, immunohistochemistry) PMID:19631568; (TS11, immunohistochemistry) PMID:19631568
- Nucb2: (TS23, immunohistochemistry) PMID:28855042; (TS20, immunohistochemistry) PMID:28855042; 4 more
- Nxf7: (TS13, RNA in situ) PMID:23675524
- Oprd1: (TS26, RNA in situ) PMID:9746745; (TS11, RNA in situ) PMID:9746745; 5 more
- Pdgfa: (TS20, immunohistochemistry) PMID:7588258
- Pdgfb: (TS20, immunohistochemistry) PMID:7588258; (TS25, RNA in situ) PMID:10419690
- Pdgfra: (TS26, RNA in situ) PMID:10364225; (TS26, immunohistochemistry) PMID:10364225
- Pdpk1: (TS15, RNA in situ) PMID:12711546
- Pecam1: (TS17, immunohistochemistry) PMID:12195698
- Pgf: (TS12, RNA in situ) PMID:9401819
- Pgm1: (TS17, RNA in situ) PMID:42093611; (TS15, RNA in situ) PMID:42093611; 1 more
- Plac1: (TS11, RNA in situ) PMID:10995572; (TS21, RNA in situ) PMID:29055961; 8 more
- Plac8: (TS09, RNA in situ) PMID:12758124; (TS13, RNA in situ) PMID:12758124
- Plau: (TS17, RNA in situ) PMID:10090151; (TS13, RNA in situ) PMID:8798151; 2 more
- Plaur: (TS13, RNA in situ) PMID:8798151; (TS15, RNA in situ) PMID:8798151
- Plet1: (TS13, immunohistochemistry) PMID:27121762
- Plod3: (TS11, RNA in situ) PMID:16996725
- Pomc: (TS13, RNA in situ) PMID:9746745; (TS26, RNA in situ) PMID:9746745; 5 more
- Por: (TS11, RNA in situ) PMID:10633870
- Ppox: (TS13, RNA in situ) PMID:42093611; (TS13, RNA in situ); 4 more
- Prl: (TS17, immunohistochemistry) PMID:21119013; (TS20, immunohistochemistry) PMID:12556486; 1 more
- Prl2a1: (TS21, RNA in situ) PMID:10922068
- Prl2c2: (TS20, RNA in situ) PMID:25446274; (TS17, RNA in situ) PMID:10973481; 18 more
- Prl3b1: (TS25, RNA in situ) PMID:17177860; (TS20, RNA in situ) PMID:25446274; 8 more
- Prl3d1: (TS16, RNA in situ) PMID:10402669; (TS17, immunohistochemistry) PMID:27965054; 47 more
- Prl4a1: (TS16, RNA in situ) PMID:9389542; (TS20, RNA in situ) PMID:9389542
- Prl6a1: (TS16, RNA in situ) PMID:9389542
- Prl7a1: (TS16, RNA in situ) PMID:9389541; (TS20, RNA in situ) PMID:9389541
- Prl7d1 (prolactin family 7, subfamily d, member 1): (TS25, RNA in situ) PMID:17177860; (TS21, RNA in situ) PMID:17177860
- Prl8a2: (TS25, immunohistochemistry) PMID:17177860
- Prl8a9 (prolactin family8, subfamily a, member 9): (TS23, RNA in situ) PMID:10965907; (TS19, RNA in situ) PMID:10965907; 5 more
- Procr: (TS21, immunohistochemistry) PMID:12195698; (TS19, immunohistochemistry) PMID:12195698; 6 more
- Ptgs2: (TS15, immunohistochemistry) PMID:20837524
- Pthlh: (TS13, RNA in situ) PMID:8840192; (TS15, immunohistochemistry) PMID:10330492; 1 more
- Racgap1: (TS13, RNA in situ) PMID:11287179; (TS11, RNA in situ) PMID:11287179
- Rhox4b: (TS23, RNA in situ) PMID:14648851
- Rhox5 (reproductive homeobox 5): (TS08, immunohistochemistry) PMID:9175728
- Rhox6: (TS21, RNA in situ) PMID:10590477; (TS13, RNA in situ) PMID:10590477; 1 more
- Rlim: (TS11, RNA in situ) PMID:23362347
- Rprd2: (TS13, RNA in situ) PMID:42093611; (TS15, RNA in situ) PMID:42093611; 1 more
- Rps28 (ribosomal protein S28): (TS13, knock-in reporter) PMID:9784405
- Rybp: (TS13, immunohistochemistry) PMID:16055728
- S100g: (TS26, immunohistochemistry) PMID:12815117
- Scarb1: (TS15, immunohistochemistry) PMID:23221804
- Serpine1: (TS13, RNA in situ) PMID:8798151; (TS13, immunohistochemistry) PMID:8798151
- Slc19a1: (TS16, immunohistochemistry) PMID:12887734; (TS16, RNA in situ) PMID:12887734
- Slc30a9: (TS15, RNA in situ) PMID:42093611; (TS17, RNA in situ) PMID:42093611; 1 more
- Slc7a5 (solute carrier family 7 (cationic amino acid transporter, y+ system), member 5): (TS19, immunohistochemistry) PMID:19193433; (TS15, RNA in situ) PMID:19193433; 3 more
- Socs3: (TS22, RT-PCR) PMID:19228596
- Sos2: (TS20, immunohistochemistry) PMID:10675333
- Sox21: (TS17, RNA in situ) PMID:26491013; (TS13, RNA in situ) PMID:26491013
- Sparc: (TS24, immunohistochemistry) PMID:40544540; (TS13, RNA in situ) PMID:2440898
- Srf: (TS13, immunohistochemistry) PMID:17576768; (TS15, immunohistochemistry) PMID:17576768; 1 more
- Stc1 (stanniocalcin 1): (TS13, immunohistochemistry) PMID:11306181
- Stra8: (TS17, RNA in situ) PMID:10727869; (TS23, RNA in situ) PMID:10727869; 2 more
- Stt3b: (TS15, RNA in situ) PMID:42093611; (TS13, RNA in situ) PMID:42093611; 1 more
- Syde1: (TS26, immunohistochemistry) PMID:27917469; (TS22, immunohistochemistry) PMID:27917469; 1 more
- Tead1: (TS23, RNA in situ) PMID:9671946; (TS21, RNA in situ) PMID:9671946; 1 more
- Tead3 (TEA domain family member 3): (TS23, RNA in situ) PMID:9671946; (TS21, RNA in situ) PMID:9671946; 2 more
- Tead4: (TS09, RNA in situ) PMID:17913785
- Tedc2: (TS13, RNA in situ) PMID:42093611
- Tet1: (TS26, RNA in situ) PMID:29108636; (TS13, RNA in situ) PMID:29108636; 4 more
- Tet2: (TS17, RNA in situ) PMID:29108636; (TS20, RNA in situ) PMID:29108636; 4 more
- Tet3: (TS24, RNA in situ) PMID:29108636; (TS22, RNA in situ) PMID:29108636; 4 more
- Tfap2c: (TS26, immunohistochemistry) PMID:20404091; (TS19, immunohistochemistry) PMID:20404091; 8 more
- Tfdp1: (TS13, immunohistochemistry) PMID:12588846
- Tfeb (transcription factor EB): (TS22, RT-PCR) PMID:19228596
- Tgds: (TS13, RNA in situ) PMID:42093611; (TS15, RNA in situ) PMID:42093611; 1 more
- Tgfb1: (TS13, immunohistochemistry) PMID:9724050; (TS13, RNA in situ) PMID:9724050
- Tgfbr1: (TS15, immunohistochemistry) PMID:9879710; (TS13, immunohistochemistry) PMID:9879710; 1 more
- Tgfbr2: (TS15, immunohistochemistry) PMID:9879710; (TS15, RNA in situ) PMID:9879710; 1 more
- Thbd (thrombomodulin): (TS17, immunohistochemistry) PMID:12195698; (TS11, immunohistochemistry) PMID:12195698; 1 more
- Tmed2: (TS15, RNA in situ) PMID:20178780; (TS17, RNA in situ) PMID:20178780; 1 more
- Tnfrsf1a: (TS22, RNA in situ) PMID:21153132
- Tnfrsf1b: (TS22, RNA in situ) PMID:21153132
- Tpbpa: (TS22, RT-PCR) PMID:19228596; (TS15, RNA in situ) PMID:25446274; 4 more
- Traf7: (TS15, RNA in situ) PMID:42093611; (TS13, RNA in situ) PMID:42093611; 1 more
- Urm1: (TS15, RNA in situ) PMID:42093611; (TS13, RNA in situ) PMID:42093611; 1 more
- Usb1: (TS13, RNA in situ) PMID:42093611
- Vcam1: (TS19, immunohistochemistry) PMID:9916011; (TS11, immunohistochemistry) PMID:9916011
- Vegfa (vascular endothelial growth factor A): (TS11, RNA in situ) PMID:7490564; (TS20, RNA in situ) PMID:7647376; 4 more
- Vwf: (TS14, immunohistochemistry) PMID:8179996
- Xist: (TS11, RNA in situ) PMID:23362347; (TS12, RNA in situ) PMID:23362347; 1 more
- Zdbf2: (TS13, RT-PCR) PMID:24589776
- Zfp36l3: (TS22, immunohistochemistry) PMID:18367448; (TS25, immunohistochemistry) PMID:26952984; 1 more
- Zmym2: (TS17, RNA in situ) PMID:42093611; (TS13, RNA in situ) PMID:42093611; 1 more

Further genes annotated to more specific terms (22):
Ada, Adamts9, Ccne1, Ceacam9, Crip2, Cts7, Cts8, Ctsb, Ctsd, Ctsl, Cul3, Ext1, Flt1, Grn, Ifitm3, Nek6, Pfpl, Psg18, Sdc1, Sgpl1, Uchl1, Wnt5a

Structure: trophoblast giant cell
Identifier: EMAPA:31877
Parent terms: part of trophectoderm
Child terms with annotated genes: primary trophoblast giant cell (46); secondary trophoblast giant cell (11)
